# glycosylceramide catabolic process

Organism: Macaca mulatta
Source: Gene Ontology annotations
Aspect: biological process
Evidence codes: IBA biological aspect of ancestor

The chemical reactions and pathways resulting in the breakdown of glycosylceramides, any compound formed by the replacement of the glycosidic hydroxyl group of a cyclic form of a monosaccharide (or derivative) by a ceramide group.

Genes annotated directly (1):
- GBA3 (glucosylceramidase beta 3): involved in, IBA

Further genes annotated to more specific terms (3):
GBA1 GBA2 GALC

Identifier: GO:0046477
Synonyms: glycosylceramide breakdown; glycosylceramide catabolism; glycosylceramide degradation
Parent terms: is a glycosylceramide metabolic process; is a glycosphingolipid catabolic process; is a ceramide catabolic process
Child terms with annotated genes: glucosylceramide catabolic process (2); galactosylceramide catabolic process (1)
